Prader-Willi syndrome
Rattus norvegicus, Rat Genome Database disease ontology annotations

A chromosomal disease that is characterized by weak muscle tone, feeding difficulties, poor growth, and delayed development. Beginning in childhood, affected individuals develop an insatiable appetite, which leads to chronic overeating and obesity.

Identifier: DOID:11983
Synonyms: Labhart Willi Prader Fanconi syndrome; Labhart Willi Syndrome; Prader Labhart Willi Syndrome; PWS; Royer's Syndrome; Royers Syndrome
Parent terms: is a chromosomal disease; is a intellectual disability; is a syndrome; is a Multiple Abnormalities; is a obesity
Child terms with annotated genes: Schaaf-Yang syndrome (2)
Evidence codes: ISO sequence orthology; ISS sequence or structural similarity

Genes annotated directly (8):
- Ghrl (ghrelin and obestatin prepropeptide): ISO PMID:15057669; ISO PMID:15788704
- Hcrt (hypocretin neuropeptide precursor): ISO PMID:15613151
- Snrpn (small nuclear ribonucleoprotein polypeptide N): ISS from MouseDO | susceptibility, ISO PMID:8723064
- Ndn (necdin, MAGE family member): ISO from ClinVar PMID:25741868; ISO PMID:9630521; ISS from MouseDO
- Mkrn3 (makorin, ring finger protein, 3): ISO from CTD; ISO from ClinVar PMID:25741868
- Magel2 (MAGE family member L2): ISO from CTD PMID:24076603; ISO from ClinVar PMID:25741868; ISS from MouseDO
- Herc2 (HECT and RLD domain containing E3 ubiquitin protein ligase 2): ISO from CTD; ISO from ClinVar PMID:25741868
- Htr2c (5-hydroxytryptamine receptor 2C): ISS from MouseDO

Further genes annotated to more specific terms (1):
- Cyfip1 (cytoplasmic FMR1 interacting protein 1)
